# PMC11278952__F3

Organism: Homo sapiens
Source: Harmonizome dataset PFOCR Pathway Figure Associations 2024
Set type: pathway
Association: protein-pathway associations extracted from figures in published literature
Measurement: association by literature curation

Alterations of bile acids involved in the synthesis pathway in HD (Pathway Figure Optical Character Recognition, )

Genes (7):
CYP7B1 CYP7A1 CYP27A1 CYP39A1 CYP8B1 CYP46A1 GCA

Study: PMC11278952
Link: https://pfocr.wikipathways.org/figures/PMC11278952__F3.html
